Organism: Danio rerio
Source: Gene Ontology annotations
Aspect: biological process
Evidence codes: IMP mutant phenotype

Genes annotated directly (2):
- gphnb (gephyrin b): acts upstream of or within, IMP PMID:39068495
- loxhd1b (lipoxygenase homology PLAT domains 1b): acts upstream of or within, IMP PMID:41071356

Further genes annotated to more specific terms (117):
- elmo1 (engulfment and cell motility 1 (ced-12 homolog, C. elegans))
- ccl38a.3 (chemokine (C-C motif) ligand 38, duplicate 3)
- ccr2 (C-C motif chemokine receptor 2)
- si:cabz01093077.1 (si:cabz01093077.1)
- s1pr4 (sphingosine-1-phosphate receptor 4)
- itgb2 (integrin subunit beta 2)
- cxcl8b.1 (C-X-C motif chemokine ligand 8b, tandem duplicate 1)
- pdgfrb (platelet-derived growth factor receptor, beta polypeptide)
- cxcl11.7 (C-X-C motif chemokine ligand 11, tandem duplicate 7)
- sema5a (sema domain, seven thrombospondin repeats (type 1 and type 1-like), transmembrane domain (TM) and short cytoplasmic domain, (semaphorin) 5A)
- dock4b (dedicator of cytokinesis 4b)
- vegfaa (vascular endothelial growth factor Aa)
- ccr8.1 (C-C motif chemokine receptor 8.1)
- ccl25a (C-C motif chemokine ligand 25a)
- ccr12b.1 (chemokine (C-C motif) receptor 12b, tandem duplicate 1)
- sema4e (semaphorin 4e)
- ccl27a (C-C motif chemokine ligand 27a)
- cxcl8a (C-X-C motif chemokine ligand 8a)
- ptafr (platelet-activating factor receptor)
- pikfyve (phosphoinositide kinase, FYVE finger containing)
- scrib (scribble planar cell polarity protein)
- sema6cb (semaphorin 6Cb)
- nsmaf (neutral sphingomyelinase (N-SMase) activation associated factor)
- sema5ba (sema domain, seven thrombospondin repeats (type 1 and type 1-like), transmembrane domain (TM) and short cytoplasmic domain, (semaphorin) 5Ba)
- ccl38a.4 (chemokine (C-C motif) ligand 38, duplicate 4)
- ccr9b (C-C motif chemokine receptor 9b)
- sema6d (semaphorin 6D)
- csf1ra (colony stimulating factor 1 receptor, a)
- cxcl11.1 (C-X-C motif chemokine ligand 11, tandem duplicate 1)
- sema3b (sema domain, immunoglobulin domain (Ig), short basic domain, secreted, (semaphorin) 3B)
- il1b (interleukin 1, beta)
- sema3d (sema domain, immunoglobulin domain (Ig), short basic domain, secreted, (semaphorin) 3D)
- mmp13a.2 (matrix metallopeptidase 13a, tandem duplicate 2)
- fer (fer tyrosine kinase)
- cxl34c (CX chemokine ligand 34c)
- cxcr2 (C-X-C motif chemokine receptor 2)
- maco1b (macoilin 1b)
- elmo3 (engulfment and cell motility 3)
- ccl39.2 (chemokine (C-C motif) ligand 39, duplicate 2)
- xcr1b.1 (chemokine (C motif) receptor 1b, duplicate 1)
- rxfp3.2a (relaxin family peptide receptor 3.2a)
- sema3aa (sema domain, immunoglobulin domain (Ig), short basic domain, secreted, (semaphorin) 3Aa)
- ccr12a (chemokine (C-C motif) receptor 12a)
- ccl39.6 (chemokine (C-C motif) ligand 39, duplicate 6)
- sema4gb (sema domain, immunoglobulin domain (Ig), transmembrane domain (TM) and short cytoplasmic domain, (semaphorin) 4Gb)
- ccl34b.8 (chemokine (C-C motif) ligand 34b, duplicate 8)
- rxfp3.3a3 (relaxin family peptide receptor 3.3a3)
- rhoga (ras homolog family member Ga)
- rxfp3.3a2 (relaxin family peptide receptor 3.3a2)
- si:ch211-113g11.6 (si:ch211-113g11.6)
- ackr4a (atypical chemokine receptor 4a)
- cxcl13 (C-X-C motif chemokine ligand 13)
- srp54 (signal recognition particle 54)
- ccl34b.4 (chemokine (C-C motif) ligand 34b, duplicate 4)
- ccl19b (C-C motif chemokine ligand 19b)
- ch25h (cholesterol 25-hydroxylase)
- ccr8.2 (C-C motif chemokine receptor 8.2)
- xcr1b.3 (chemokine (C motif) receptor 1b, duplicate 3)
- ccl34b.1 (chemokine (C-C motif) ligand 34b, duplicate 1)
- ackr4b (atypical chemokine receptor 4b)
- rxfp3.3a1 (relaxin family peptide receptor 3.3a1)
- ccr11.1 (chemokine (C-C motif) receptor 11.1)
- gpr183a (G protein-coupled receptor 183a)
- cxcr1 (C-X-C motif chemokine receptor 1)
- ccl25b (C-C motif chemokine ligand 25b)
- cmklr2 (chemerin chemokine-like receptor 2)
- ccr12b.2 (chemokine (C-C motif) receptor 12b, tandem duplicate 2)
- opn1sw2 (opsin 1 (cone pigments), short-wave-sensitive 2)
- sema4f (sema domain, immunoglobulin domain (Ig), transmembrane domain (TM) and short cytoplasmic domain, (semaphorin) 4F)
- cxcr3.2 (C-X-C motif chemokine receptor 3, tandem duplicate 2)
- ccl38a.5 (chemokine (C-C motif) ligand 38, duplicate 5)
- ccl33.2 (chemokine (C-C motif) ligand 33, duplicate 2)
- ccl20a.4 (C-C motif chemokine ligand 20a, duplicate 4)
- si:ch211-207g17.3 (si:ch211-207g17.3)
- sema4d (sema domain, immunoglobulin domain (Ig), transmembrane domain (TM) and short cytoplasmic domain, (semaphorin) 4D)
- sema7a (semaphorin 7A (JohnMiltonHagen blood group))
- trim33 (tripartite motif containing 33)
- cxcr5 (chemokine (C-X-C motif) receptor 5)
- cxcl11.8 (C-X-C motif chemokine ligand 11, tandem duplicate 8)
- ccl36.1 (chemokine (C-C motif) ligand 36, duplicate 1)
- cxcr3.1 (C-X-C motif chemokine receptor 3, tandem duplicate 1)
- ccr6a (C-C motif chemokine receptor 6a)
- gpr183b (G protein-coupled receptor 183b)
- vasna (vasorin a)
- ccl33.3 (chemokine (C-C motif) ligand 33, duplicate 3)
- yrk (Yes-related kinase)
- spint1a (serine peptidase inhibitor, Kunitz type 1 a)
- ccl32b.3 (chemokine (C-C motif) ligand 32b, duplicate 3)
- sema4ab (sema domain, immunoglobulin domain (Ig), transmembrane domain (TM) and short cytoplasmic domain, (semaphorin) 4Ab)
- ccl20l (C-C motif chemokine ligand 20-like)
- cxcl11.6 (C-X-C motif chemokine ligand 11, tandem duplicate 6)
- pik3cg (phosphatidylinositol-4,5-bisphosphate 3-kinase, catalytic subunit gamma)
- cxcl18a.1 (chemokine (C-X-C motif) ligand 18a, duplicate 1)
- si:dkey-12h9.6 (si:dkey-12h9.6)
- xcr1a.1 (chemokine (C motif) receptor 1a, duplicate 1)
- cxcl-c13b (CXC chemokine 13b)
- maco1a (macoilin 1a)
- duox (dual oxidase)
- ackr3a (atypical chemokine receptor 3a)
- sema4aa (sema domain, immunoglobulin domain (Ig), transmembrane domain (TM) and short cytoplasmic domain, (semaphorin) 4Aa)
- dcc (DCC netrin 1 receptor)
- ccl19a.2 (C-C motif chemokine ligand 19a, tandem duplicate 2)
- mmp13a.1 (matrix metallopeptidase 13a, tandem duplicate 1)
- cxcl11.4 (C-X-C motif chemokine ligand 11, tandem duplicate 4)
- rab13 (RAB13, member RAS oncogene family)
- sema3e (sema domain, immunoglobulin domain (Ig), short basic domain, secreted, (semaphorin) 3E)
- cxcr3.3 (chemokine (C-X-C motif) receptor 3, tandem duplicate 3)
- ccl38.1 (chemokine (C-C motif) ligand 38, duplicate 1)
- ccr6b (C-C motif chemokine receptor 6b)
- sema3ab (sema domain, immunoglobulin domain (Ig), short basic domain, secreted, (semaphorin) 3Ab)
- sema3c (sema domain, immunoglobulin domain (Ig), short basic domain, secreted, (semaphorin) 3C)
- ninj1 (ninjurin 1)
- myd88 (MYD88 innate immune signal transduction adaptor)
- ccr9a (C-C motif chemokine receptor 9a)
- si:dkey-49n23.1 (si:dkey-49n23.1)
- nrg1 (neuregulin 1)
- cxcl11.3 (C-X-C motif chemokine ligand 11, tandem duplicate 3)

GO term: taxis
The directed movement of a motile cell or organism in response to an external stimulus.
Identifier: GO:0042330
Synonyms: directed movement in response to stimulus
Parent terms: is a locomotion; part of response to external stimulus
Child terms with annotated genes: chemotaxis (116); energy taxis (1)
